# PMC5122694 F1

Organism: Homo sapiens
Source: Enrichr library PFOCR Pathways 2023
Set type: genes read from a pathway figure of a published paper
Resource: https://pfocr.wikipathways.org/

Genes (11):
TYK2 BAX IRF9 STAT1 MX1 STAT2 SOCS1 JAK2 JAK1 PSMB8 IFNG

Study: PMC5122694
